Gene set: TG(18:1(11Z)/20:2n6/22:5(7Z,10Z,13Z,16Z,19Z))
Species: Homo sapiens
Database: Harmonizome dataset HMDB Metabolites of Enzymes
Link: http://www.hmdb.ca/metabolites/HMDB49447
Set type: metabolite
Association: protein-metabolite associations by manual literature curation
Measurement: association by literature curation

Genes (34):
- CEL (carboxyl ester lipase)
- CES1 (carboxylesterase 1)
- CD36 (CD36 molecule (CD36 blood group))
- CPT1B (carnitine palmitoyltransferase 1B)
- DGAT2 (diacylglycerol O-acyltransferase 2)
- LIPG (lipase G, endothelial type)
- DGAT1 (diacylglycerol O-acyltransferase 1)
- CPT1A (carnitine palmitoyltransferase 1A)
- LIPF (lipase F, gastric type)
- PLB1 (phospholipase B1)
- APOA5 (apolipoprotein A5)
- APOB (apolipoprotein B)
- LIPA (lipase A, lysosomal acid type)
- PNPLA3 (patatin like domain 3, 1-acylglycerol-3-phosphate O-acyltransferase)
- APOC3 (apolipoprotein C3)
- SLC27A1 (solute carrier family 27 member 1)
- MOGAT2 (monoacylglycerol O-acyltransferase 2)
- MOGAT3 (monoacylglycerol O-acyltransferase 3)
- APOA4 (apolipoprotein A4)
- MTTP (microsomal triglyceride transfer protein)
- CETP (cholesteryl ester transfer protein)
- LIPE (lipase E, hormone sensitive type)
- APOE (apolipoprotein E)
- PNLIP (pancreatic lipase)
- MGLL (monoglyceride lipase)
- PNLIPRP2 (pancreatic lipase related protein 2 (gene/pseudogene))
- PNLIPRP1 (pancreatic lipase related protein 1)
- MOGAT1 (monoacylglycerol O-acyltransferase 1)
- PNPLA4 (patatin like domain 4, phospholipase and triacylglycerol lipase)
- LPL (lipoprotein lipase)
- APOA1 (apolipoprotein A1)
- CPT2 (carnitine palmitoyltransferase 2)
- P4HB (prolyl 4-hydroxylase subunit beta)
- LIPC (lipase C, hepatic type)
